Organism: Homo sapiens
Source: PathWhiz, Enrichment Map gene sets

Genes (17):
AMACR, HSD17B4, AKR1D1, LIPA, CYP7B1, ACOX2, HSD3B7, SLC27A5, CYP46A1, CYP8B1, CH25H, CYP39A1, BAAT, CYP7A1, CYP27A1, SCP2, AKR1C4

Pathway: Congenital Bile Acid Synthesis Defect Type III
Identifier: PW000193
